Organism: Xenopus laevis
Source: Alliance of Genome Resources disease annotations
Evidence codes: IEA electronic annotation

Associated genes (1):
- coq7.L (coenzyme Q7 homolog, ubiquinone L homeolog): implicated via orthology, IEA based on COQ7 (Hsa)

Disease: autosomal recessive distal hereditary motor neuronopathy 9
An autosomal recessive distal hereditary motor neuronopathy characterized by juvenile onset of distal muscle weakness and atrophy, resulting in gait difficulties and that has material basis in homozygous or compound heterozygous mutation in the COQ7 gene on chromosome 16p12.
Identifier: DOID:0081428
Synonyms: distal hereditary motor neuropathy, autosomal recessive 9; HMNR9
Parent terms: is a autosomal recessive distal hereditary motor neuronopathy
